Organism: Xenopus tropicalis
Source: Alliance of Genome Resources disease annotations
Evidence codes: IEA electronic annotation

Associated genes (1):
- trmu (tRNA mitochondrial 2-thiouridylase): implicated via orthology, IEA based on TRMU (Hsa)

Disease: aminoglycoside-induced deafness
A drug-induced hearing loss characterized by hearing loss induced by therapeutic doses of aminoglycoside antibiotics that has material basis in mutation in the mitochondrial genes MTRNR1 or MTCO1 in combination with homozygous mutation in TRMU on chromosome 22q13.31.
Identifier: DOID:0111734
Synonyms: streptomycin-induced deafness; streptomycin ototoxicity
Parent terms: is a drug-induced hearing loss; is a sensorineural hearing loss
